PD229972
Homo sapiens, Probes & Drugs

Targets (9):
- AMPC: biochemical pActivity 4.4
- BLA(TEM-2): cellular pActivity 5.41
- CRHBP (corticotropin releasing hormone binding protein): biochemical pActivity 5.18
- CRHR2 (corticotropin releasing hormone receptor 2): biochemical pActivity 5.18
- KMT2A (lysine methyltransferase 2A): biochemical pActivity 4.5
- LMNA (lamin A/C): biochemical pActivity 5.35
- MEX-5: biochemical pActivity 4.96
- POS-1: biochemical pActivity 4.77
- TLR9 (toll like receptor 9): cellular pActivity 5.29
